# Aspergillosis

Organism: Homo sapiens
Source: Enrichr library Jensen DISEASES
Set type: genes associated with a disease
Resource: http://diseases.jensenlab.org/

Genes (22):
18S, CD40LG, LAMB4, TLR4, FLNC, CYP2C19, CD4, TLR2, TNF, CFTR, HHAT, IFNG, CYP51A1, SFTPA2, CSF2, CLEC7A, ATF7, IL10, PLA2G2C, CD79A, RHNO1, IL5
